Organism: Homo sapiens
Source: Enrichr library Rare Diseases AutoRIF Gene Lists
Set type: genes associated with a disease
Resource: https://amp.pharm.mssm.edu/geneshot/

Genes (16):
- CAPS (calcyphosine)
- CAPS2 (calcyphosine 2)
- CD163 (CD163 molecule)
- CD68 (CD68 molecule)
- CXCL10 (C-X-C motif chemokine ligand 10)
- IL3RA (interleukin 3 receptor subunit alpha)
- NLRP3 (NLR family pyrin domain containing 3)
- POLI (DNA polymerase iota)
- POMP (proteasome maturation protein)
- PSMA3 (proteasome 20S subunit alpha 3)
- PSMB4 (proteasome 20S subunit beta 4)
- PSMB8 (proteasome 20S subunit beta 8)
- PSMB9 (proteasome 20S subunit beta 9)
- STAT1 (signal transducer and activator of transcription 1)
- STING1 (stimulator of interferon response cGAMP interactor 1)
- TNF (tumor necrosis factor)

Gene set: Chronic atypical neutrophilic dermatosis with lipodystrophy and elevated temperature
